NCIH69
Homo sapiens, Harmonizome dataset CCLE Cell Line Gene Mutation Profiles

Human Caucasian lung small cell carcinoma cell line. (BRENDA Tissue and Enzyme Source Ontology, BTO_0003022)

Set type: cell line
Association: gene-cell line associations by mutation of gene in cell line
Measurement: gene mutation by hybrid capture sequencing

Genes (88):
- ADCK1 (aarF domain containing kinase 1)
- MAST1 (microtubule associated serine/threonine kinase 1)
- LMTK1 (lemur tail kinase 1)
- AAK1 (AP2 associated kinase 1)
- PIK3CA (phosphatidylinositol-4,5-bisphosphate 3-kinase catalytic subunit alpha)
- ARHGEF7 (Rho guanine nucleotide exchange factor 7)
- NR1H2 (nuclear receptor subfamily 1 group H member 2)
- EPHA6 (EPH receptor A6)
- CUBN (cubilin)
- UBR5 (ubiquitin protein ligase E3 component n-recognin 5)
- SEPTIN9 (septin 9)
- GH1 (growth hormone 1)
- GRIA3 (glutamate ionotropic receptor AMPA type subunit 3)
- ADGRG4 (adhesion G protein-coupled receptor G4)
- MAP3K1 (mitogen-activated protein kinase kinase kinase 1)
- AKAP12 (A-kinase anchoring protein 12)
- NCAM1 (neural cell adhesion molecule 1)
- MAP3K14 (mitogen-activated protein kinase kinase kinase 14)
- ADAM28 (ADAM metallopeptidase domain 28)
- NFIA (nuclear factor I A)
- PAX5 (paired box 5)
- ATM (ATM serine/threonine kinase)
- CTBP2 (C-terminal binding protein 2)
- STK25 (serine/threonine kinase 25)
- BCR (BCR activator of RhoGEF and GTPase)
- EPHA5 (EPH receptor A5)
- NIPBL (NIPBL cohesin loading factor)
- STAT5A (signal transducer and activator of transcription 5A)
- FLNC (filamin C)
- TAF15 (TATA-box binding protein associated factor 15)
- HNF1A (HNF1 homeobox A)
- LRP1B (LDL receptor related protein 1B)
- MAML3 (mastermind like transcriptional coactivator 3)
- ILK (integrin linked kinase)
- GRK3 (G protein-coupled receptor kinase 3)
- MYC (MYC proto-oncogene, bHLH transcription factor)
- ETV1 (ETS variant transcription factor 1)
- NEK3 (NIMA related kinase 3)
- KLK7 (kallikrein related peptidase 7)
- VEGFC (vascular endothelial growth factor C)
- TRRAP (transformation/transcription domain associated protein)
- TRPS1 (transcriptional repressor GATA binding 1)
- ARHGEF12 (Rho guanine nucleotide exchange factor 12)
- LAMA1 (laminin subunit alpha 1)
- CDKL5 (cyclin dependent kinase like 5)
- RASGRF2 (Ras protein specific guanine nucleotide releasing factor 2)
- CLTCL1 (clathrin heavy chain like 1)
- PPP3CA (protein phosphatase 3 catalytic subunit alpha)
- WRN (WRN RecQ like helicase)
- MAML2 (mastermind like transcriptional coactivator 2)
- DDX10 (DEAD-box helicase 10)
- PMS2 (PMS1 homolog 2, mismatch repair system component)
- TPR (translocated promoter region, nuclear basket protein)
- MECOM (MDS1 and EVI1 complex locus)
- HSP90AA1 (heat shock protein 90 alpha family class A member 1)
- FLI1 (Fli-1 proto-oncogene, ETS transcription factor)
- ROR2 (ROR family WNT receptor 2)
- MAP2K4 (mitogen-activated protein kinase kinase 4)
- TAF1 (TATA-box binding protein associated factor 1)
- MAPKAPK5 (MAPK activated protein kinase 5)
- NTRK2 (neurotrophic receptor tyrosine kinase 2)
- TP53 (tumor protein p53)
- PRKDC (protein kinase, DNA-activated, catalytic subunit)
- PIK3C2G (phosphatidylinositol-4-phosphate 3-kinase catalytic subunit type 2 gamma)
- RBM15 (RNA binding motif protein 15)
- CHL1 (cell adhesion molecule L1 like)
- RB1 (RB transcriptional corepressor 1)
- MAF (MAF bZIP transcription factor)
- SPEN (spen family transcriptional repressor)
- AKAP9 (A-kinase anchoring protein 9)
- ALPK2 (alpha kinase 2)
- PTCH2 (patched 2)
- ACACA (acetyl-CoA carboxylase alpha)
- INHBA (inhibin subunit beta A)
- CREB3L2 (cAMP responsive element binding protein 3 like 2)
- ROS1 (ROS proto-oncogene 1, receptor tyrosine kinase)
- AURKC (aurora kinase C)
- FN1 (fibronectin 1)
- MAPKAPK3 (MAPK activated protein kinase 3)
- NPR1 (natriuretic peptide receptor 1)
- EIF2S1 (eukaryotic translation initiation factor 2 subunit alpha)
- CNTRL (centriolin)
- GUCY2C (guanylate cyclase 2C)
- CHD9 (chromodomain helicase DNA binding protein 9)
- RPS6KA5 (ribosomal protein S6 kinase A5)
- ITPR2 (inositol 1,4,5-trisphosphate receptor type 2)
- KALRN (kalirin RhoGEF kinase)
- COQ8A (coenzyme Q8A)
